Organism: Homo sapiens
Source: Rat Genome Database disease ontology annotations
Evidence codes: IEP expression pattern

Genes annotated directly (1):
- CCN1 (cellular communication network factor 1): IEP PMID:15117851

Disease: ischemic cardiomyopathy
This disease is a cardiomyopathy in which a weakness in the muscle of the heart due to inadequate oxygen delivery to the myocardium with coronary artery disease being the most common cause.
Identifier: DOID:9003511
Parent terms: is a extrinsic cardiomyopathy
